Compound: NICORANDIL
Species: Homo sapiens
Database: Probes & Drugs

Targets (9):
- ABCC9 (ATP binding cassette subfamily C member 9): activator
- ALOX15 (arachidonate 15-lipoxygenase): biochemical pActivity 4.7
- CYP2C19 (cytochrome P450 family 2 subfamily C member 19): biochemical pActivity 5.4
- CYP2C9 (cytochrome P450 family 2 subfamily C member 9): biochemical pActivity 5.7
- KCNJ11 (potassium inwardly rectifying channel subfamily J member 11): activator
- KCNJ8 (potassium inwardly rectifying channel subfamily J member 8): agonist
- KMT2A (lysine methyltransferase 2A): biochemical pActivity 4.4
- LEF: biochemical pActivity 4.9
- MEN1 (menin 1): biochemical pActivity 4.4
